Relations of Homo sapiens TRIP11 in curated interaction databases, through Pathway Commons

TRIP11 interacts with AATK (IntAct/BioGRID) [PMID 35384245]; ACE2 (BioGRID) [PMID 34709727]; AFDN (BioGRID) [PMID 34079125]; ANPEP (BioGRID) [PMID 34709727]; AP2B1 (BioGRID) [PMID 34079125]; ARF1 (BioGRID) [PMID 35844135]; ARF3 (BioGRID) [PMID 35844135]; ARF4 (BioGRID) [PMID 35844135]; ARF5 (BioGRID) [PMID 35844135]; ARL1 (BioGRID) [PMID 35844135]; ARNT (BioGRID/HPRD) [PMID 15485806, 19324882, 21512126, 23240775]; ASB7 (IntAct/BioGRID) [PMID 28514442, 33961781]; ATG16L1 (IntAct/BioGRID) [PMID 27173435, 37689310]; ATXN1L (BioGRID) [PMID 16713569]; B3GAT1 (BioGRID) [PMID 34079125]; BACH1 (IntAct/BioGRID) [PMID 27173435]; BDH2 (BioGRID) [PMID 33961781]; BET1 (IntAct/BioGRID) [PMID 29568061]; BFSP2 (IntAct/BioGRID) [PMID 28514442, 33961781]; BRCA1 (BioGRID) [PMID 34591612]; BRK1 (BioGRID) [PMID 33961781]; BSG (BioGRID) [PMID 34709727]; CA9 (BioGRID) [PMID 28692057]; CAV1 (BioGRID) [PMID 34079125]; CCT8L2 (BioGRID) [PMID 33961781].
TRIP11 interacts with CDC42 (BioGRID) [PMID 31871319]; CDH1 (BioGRID) [PMID 25468996]; CFTR (IntAct) [PMID 36012204]; CHPF (IntAct/BioGRID) [PMID 27173435]; CLDN4 (BioGRID) [PMID 36237976]; CLEC4D (BioGRID) [PMID 34709727]; COPS2 (BioGRID) [PMID 17438371]; CSF1R (IntAct/BioGRID) [PMID 35384245]; CXADR (BioGRID) [PMID 34079125]; DISC1 (IntAct/BioGRID) [PMID 31413325, 33961781]; DPP4 (BioGRID) [PMID 34709727]; DSCAM (IntAct) [PMID 35914814]; DUSP16 (BioGRID) [PMID 33961781]; EBAG9 (BioGRID) [PMID 34079125]; ELOVL5 (BioGRID) [PMID 34079125]; EMD (BioGRID) [PMID 34079125]; EPHA2 (IntAct/BioGRID) [PMID 35384245]; EPHA6 (IntAct/BioGRID) [PMID 35384245]; ERBB3 (IntAct/BioGRID) [PMID 35384245]; ERGIC1 (BioGRID) [PMID 34079125]; ERGIC2 (BioGRID) [PMID 34079125]; EXOC3 (IntAct/BioGRID) [PMID 28514442, 33961781]; FGFR1 (IntAct/BioGRID) [PMID 35384245]; FGFR2 (IntAct/BioGRID) [PMID 35384245]; FGFR3 (IntAct/BioGRID) [PMID 35384245].
TRIP11 interacts with FGFR4 (IntAct/BioGRID) [PMID 35384245]; FHIP2A (IntAct/BioGRID) [PMID 34882091]; FURIN (BioGRID) [PMID 34709727]; GJA1 (BioGRID) [PMID 34079125]; GJD3 (BioGRID) [PMID 34079125]; GOLGA2 (IntAct/BioGRID) [PMID 29568061, 34079125]; GORASP1 (BioGRID) [PMID 34079125]; HLA-B (IntAct) [PMID 17353931]; HNF4A (BIND) [PMID 14988562]; HNRNPCL2 (IntAct/BioGRID) [PMID 30021884, 33961781]; HOOK1 (IntAct/BioGRID) [PMID 27173435]; HRAS (IntAct) [PMID 30194290]; HSD3B7 (BioGRID) [PMID 34079125]; IFITM1 (BioGRID) [PMID 34709727]; IFITM3 (BioGRID) [PMID 34709727]; IFT20 (BioGRID) [PMID 29615496]; INSYN1 (BioGRID) [PMID 33961781]; KCNJ2 (IntAct) [PMID 32541000]; KCNK3 (IntAct) [PMID 36012204]; KIF20A (BioGRID) [PMID 31586073]; KRT10 (BioGRID) [PMID 7776974]; KRT8 (BioGRID) [PMID 34079125]; KXD1 (BioGRID) [PMID 33961781]; LAMP1 (IntAct/BioGRID) [PMID 29568061, 34079125]; LAMP2 (BioGRID) [PMID 34079125].
TRIP11 interacts with LAMP3 (BioGRID) [PMID 34079125]; LAMTOR1 (BioGRID) [PMID 34079125]; LATS1 (BioGRID) [PMID 34079125]; LCK (BioGRID) [PMID 34079125]; LEKR1 (IntAct/BioGRID) [PMID 30021884]; LTK (IntAct/BioGRID) [PMID 35384245]; MED4 (IntAct/BioGRID) [PMID 27173435]; MKRN2 (BioGRID) [PMID 29395067]; MYBPC2 (IntAct/BioGRID) [PMID 23414517]; MYH6 (IntAct/BioGRID) [PMID 26496610]; NAA40 (BioGRID) [PMID 33916271]; NCOA1 (BioGRID) [PMID 16051665]; NR3C1 (BioGRID) [PMID 31182584]; NRAS (IntAct/BioGRID) [PMID 30194290]; NRP1 (BioGRID) [PMID 34709727]; NTRK2 (IntAct/BioGRID) [PMID 35384245]; NUP155 (BioGRID) [PMID 34079125]; NUP35 (BioGRID) [PMID 32344865]; OCLN (BioGRID) [PMID 34079125]; OR6X1 (IntAct/BioGRID) [PMID 30021884]; OVOL2 (BioGRID) [PMID 35896951]; PCNT (BioGRID) [PMID 34079125]; PDGFRA (IntAct/BioGRID) [PMID 35384245]; PDGFRB (IntAct/BioGRID) [PMID 35384245]; PFN1 (BioGRID) [PMID 34079125].
TRIP11 interacts with PIGH (BioGRID) [PMID 33961781]; PRKN (BioGRID) [PMID 35256949]; PSMC5 (BioGRID) [PMID 8603043]; PTBP3 (IntAct) [PMID 22575643]; PTPN11 (IntAct) [PMID 35384245]; PXMP2 (BioGRID) [PMID 34079125]; PXN (BioGRID) [PMID 34079125]; RAB11A (BioGRID) [PMID 34079125, 37232246]; RAB25 (BioGRID) [PMID 37232246]; RAB2A (BioGRID) [PMID 34079125]; RAB3B (BioGRID) [PMID 34079125]; RAB4A (BioGRID) [PMID 34079125, 37232246]; RAB5A (BioGRID) [PMID 34079125]; RAB5C (BioGRID) [PMID 34079125]; RAB7A (BioGRID) [PMID 34432599]; RAB9A (IntAct/BioGRID) [PMID 29568061, 34079125]; RAC2 (BioGRID) [PMID 31871319]; RAC3 (BioGRID) [PMID 31871319]; RALY (IntAct/BioGRID) [PMID 30021884]; RB1 (BioGRID/HPRD) [PMID 9256431]; RHBDD1 (BioGRID) [PMID 31177093]; RHOA (BioGRID) [PMID 31871319]; RHOC (BioGRID) [PMID 31871319]; RHOG (BioGRID) [PMID 31871319]; RHOH (BioGRID) [PMID 31871319].
TRIP11 interacts with RND2 (BioGRID) [PMID 31871319]; RNF43 (BioGRID) [PMID 34702444]; RYBP (IntAct) [PMID 34316702]; S100A9 (IntAct) [PMID 28152021]; SAR1A (BioGRID) [PMID 35844135]; SAR1B (BioGRID) [PMID 35844135]; SASS6 (BioGRID) [PMID 34079125]; SEPTIN10 (BioGRID) [PMID 34079125]; SFN (IntAct/BioGRID) [PMID 36931259]; SLC25A46 (BioGRID) [PMID 32877691]; SPTAN1 (IntAct/BioGRID) [PMID 30021884]; STIL (BioGRID) [PMID 34079125]; STX4 (BioGRID) [PMID 34079125]; STX6 (BioGRID) [PMID 34079125]; STX7 (BioGRID) [PMID 34079125]; TGOLN2 (IntAct/BioGRID) [PMID 29568061]; THRA (BioGRID) [PMID 9256431]; TIPARP (BioGRID) [PMID 35439318]; TMEM17 (IntAct/BioGRID) [PMID 26638075]; TMPRSS11B (BioGRID) [PMID 34709727]; TMT1A (BioGRID) [PMID 34079125]; TNRC6A (BioGRID) [PMID 29395067]; TNRC6B (BioGRID) [PMID 29395067]; TRIM67 (BioGRID) [PMID 36215168]; TRIP6 (IntAct) [PMID 17353931].
TRIP11 interacts with USO1 (BioGRID) [PMID 22792062]; VIRMA (BioGRID) [PMID 29507755]; VPS33A (BioGRID) [PMID 29778605]; YWHAB (IntAct/BioGRID) [PMID 28514442, 33961781]; YWHAE (BioGRID) [PMID 17979178]; YWHAG (IntAct/BioGRID) [PMID 28514442, 33961781, 36931259]; YWHAH (IntAct/BioGRID) [PMID 17979178, 28514442, 33961781, 36931259]; YWHAQ (IntAct/BioGRID) [PMID 36931259]; ZFPL1 (BioGRID) [PMID 34079125]; ZRANB1 (BioGRID) [PMID 33853758].